pzg (putzig)
Drosophila melanogaster, TFLink, small- and large-scale evidence

Targets (2718):
0670, 1, 128up, 14-3-3epsilon, 14-3-3zeta, 3, 4E-T, a6, Aatf, Aats-lys-RC, ABCD, Abcd3, Abl, Abp1, abs, Acadvl, Acat1, Acat2, ACC, Acn, Actbeta, Acyp2, Ada2a, Adar, Adf1,
Adk3, Adss, Aduk, aft, AGO1, AGO3, Agpat1, Agps, agt, AIF, AIMP1, Akap200, Akr1B, alc, Ald1, Alg-2, Alg1, Alg10, Alg3, Alg9, alien, Alp12, alph, alph-RE, alpha-Cat,
alpha-catenin-related-RA, alpha-Catr, alpha-Man-Ia, alpha-Man-Ib, alphaSnap, alphaTub84B, Alr, AlstR-RB, alt, AMPdeam, Amph, AMPKalpha, ana1, ana2, ana3, Ance, Ank, anne, anon-WO0172774.89, Anp, Anp32a, Ant2, AnxB11, AnxB9, AP-1sigma,
AP-1sigma-RA, AP-2alpha, Apc, aPKC, apolpp, app, Appl, Aps, Apt1, AQP, aqz, Arf4, ArfGAP1, ArfGAP3, Arfip, ArgRS-m, Ark-RB, Arl2, Arl4, Arp2, Arp3, Arpc1, Arpc5, arr, Arts,
Asator, ash1, AsnRS, asp, asrij, ast, AstA-R1, Asx, Atf-2, Atf6, Atg1, Atg12, Atg18b, Atg2, Atg5, Atg8a, atl, atms, Atox1, ATP7, ATPCL, ATPsynbeta, ATPsynC, ATPsynD, ATPsynF,
ATPsyngamma, ATPsynO, Atx2, aurA, aus, aux, ave, Axn, Axs, Axs-RB, Axud1, B4, B52, baf, bai, Baldspot, ball, Bap170, Bap55, Bap60, baz, bbc, bbc-RB, BBIP1, BBS1,
BBS1-RA, bbx, bc10, BcDNA.GH03108, BcDNA.GH07921, BcDNA.LD22679, BcDNA:LD21794, BckdhB, BCL7-like, bcn92, Bcs1, BEAF-32, BEAF-32-RA, bel, ben, Bet1, beta'COP, beta-Man, beta-PheRS, betaCOP, betaTub56D, BHD, BI-1, BicD, Bicra,
Bin1, bin3, bip2-RA, bl-RB, Blos4, blp, blw, BOD1, Boh2, boi, boi-RD, bol, bon, Boot, BORCS6, borr, brat, Brca2, Brd8, Bre1, Brf, Brms1, brv3, BRWD3, bs,
bsf, BTBD9, BtbVII, BthD, Bub1, BubR1, Buffy, bug, bun, bves, Bx, c(3)G, c11.1, c12.1, c12.2, C3G, ca, CaBP1, cactin, Cadps, Caf1-180, Caf1-180-RB, Caf1-55, CAH3, cal1,
CalpA, Cals, caly, CaMKI, CaMKII, cana, CanA-14F, CanB2, Cap-D3, Cap-D3-RA, Cap-G, Cap-H2, Cap-H2-RB, Caper, Capr, CASK, cass, Cbp80, Golgin97, Ccdc85, CCT2, CCT4, CCT7, Ccz1, CD98hc,
CDase, Cdc14, Cdc27, Cdc42, Cdc45, Cdc6, Cdc7, Cdep, cdi, cdi-RA, Cdk2, Cds, CenG1A, Cenp-C, Cep97, Cerk, cert, Cf2, cg, cg-RF, CG10011, CG10026, CG10057, CG10068, CG10151,
CG10151-RD, CG10260-RB, CG10265-RB, CG10286, CG10321, CG10333, CG10343, CG10347, CG10353, CG10353-RD, CG10376, CG10413, CG10418, CG10444, CG10462, CG10555, CG10565, CG10576, CG10581, CG10584, CG10600, CG10602, CG10638, CG10646, CG10809,
CG10874, CG10874-RB, CG10948, CG10948-RB, CG10984, CG10984-RB, CG11008-RA, CG11030, CG1105, CG11050, CG11052, CG11076, CG11089, CG11138-RC, CG11149, CG11178, CG11180, CG11180-RA, CG11198-RA, CG11247, CG11267, CG11309, CG11333, CG11357, CG11360,
CG11362, CG11398, CG11403, CG11417, CG11436, CG11444, CG11456, CG11474, CG11523, CG11560, CG11560-RA, CG11638, CG11638-RA, CG1172, CG11723, CG11776-RA, CG11788, CG11811, CG11839, CG11839-RA, CG11844-RB, CG11857, CG11859-RA, CG11873-RA, CG11882,
CG11885, CG11920, CG11964, CG11970, CG11980, CG11983, CG12016, CG12025, CG12054, CG12065, CG12077-RA, CG12093, CG12112, CG12121, CG12159, CG12159-RA, CG12194, CG12213, CG12213-RB, CG12219, CG12236, CG12338-RA, CG1236, CG12547, CG12567,
CG12567-RC, CG12567-RE, CG12576, CG12608, CG12617, CG12617-RA, CG12698, CG12702, CG12728, CG1275, CG12772-RA, CG12773, CG12795, CG12848, CG12849, CG12851, CG12929, CG12929-RA, CG12929-RB, CG12974, CG13014, CG13032, CG13086, CG13123, CG13185,
CG13192, CG13197, CG13204, CG13326, CG13339, CG13339-RA, CG13344, CG13344-RA, CG13366-RB, CG13398, CG1344, CG13484, CG13501, CG13531, CG13560, CG13560-RA, CG1360, CG13603, CG13623, CG13630, CG13667, CG13667-RB, CG13692, CG13751, CG13762-RB,
CG13784, CG13917, CG13970, CG13970-RA, CG14036, CG14036-RA, CG14130, CG1416, CG14220, CG14235-RA, CG14244, CG14252, CG14312, CG14322, CG14353-RA, CG14408, CG14408-RC, CG14411, CG14414, CG14435, CG14438-RB, CG14442, CG14442-RA, CG14446-RA, CG14464,
CG14478, CG14561, CG14610, CG1463, CG14630, CG14630-RA, CG14641, CG14645, CG14710, CG14767, CG14767-RB, CG14795, CG14829, CG1486, CG1492, CG14995, CG14995-RC, CG14995-RD, CG15012, CG15019, CG15120, CG15120-RA, CG15141, CG15160, CG15208,
CG1532, CG15335-RB, CG15347, CG15347-RB, CG15356, CG15356-RA, CG15362, CG15387, CG15387-RA, CG15390, CG15432, CG15435, CG15439, CG15445, CG15460-RB, CG15460-RC, CG15465, CG15514, CG15528, CG15533, CG15533-RA, CG15535, CG15536, CG15561, CG15609-RE,
CG15706, CG15715, CG15717, CG15744-RA, CG15747, CG15771, CG1578, CG15814, CG1582, CG15891-RA, CG15892, CG15912, CG15916, CG15922, CG1607, CG1620, CG1628, CG1636, CG1637, CG1662, CG1671, CG16736, CG16736-RA, CG1677, CG16787,
CG16804, CG16888, CG16903, CG16989, CG17002, CG1703, CG17078, CG17090-RA, CG17159, CG17163, CG17168, CG17219, CG17221, CG17271, CG17327, CG17328, CG1737, CG17370-RC, CG17454-RA, CG17490, CG17493, CG17494-RB, CG17593, CG17597, CG17600,
CG17612, CG17612-RA, CG17625, CG17660, CG17681, CG17681-RA, CG17691-RA, CG17691-RE, CG17691-RG, CG17721, CG17746, CG17816, CG17841, CG17883, CG18011, CG1809, CG1812, CG18259, CG18278, CG18324, CG18528, CG18815-RA, CG18870, CG1902, CG1910,
CG1943, CG1965, CG1998, CG2004, CG2059, CG2076, CG2100, CG2116, CG2124, CG2147, CG2162, CG2186, CG2202, CG2211, CG2217, CG2218, CG2224, CG2225, CG2246, CG2247, CG2493, CG2519, CG2656, CG2685, CG2694,
CG2701, CG2712, CG2790, CG2807, CG2818, CG2875, CG2887, CG2889, CG2909, CG2921, CG2924, CG2931, CG2972, CG2991, CG2993, CG3008, CG3009, CG30096, CG30156, CG30338, CG3038, CG3061, CG3085, CG3104, CG31041,
CG31041-RA, CG31100, CG31122, CG31123, CG31125, CG31141, CG31149-RA, CG31188, CG31367-RA, CG31381, CG31381-RA, CG31495, CG31516, CG31626, CG31626-RB, CG3163, CG31637, CG31650, CG31720-RA, CG31789, CG31955, CG31998, CG31998-RA, CG32016-RC, CG32017,
CG32100, CG32108-RA, CG32133-RA, CG32164-RA, CG32195, CG32195-RA, CG32221, CG3223, CG32243, CG3226, CG32264, CG32264-RB, CG32264-RE, CG32264-RF, CG32428, CG32428-RA, CG32452, CG32452-RB, CG32473, CG32473-RA, CG32473-RB, CG32473-RC, CG32547, CG32573, CG32573-RA,
CG32625, CG32626-RD, CG32638, CG32640, CG32679, CG32679-RA, CG32685-RC, CG32705, CG32708, CG32708-RA, CG32763-RA, CG32767, CG32767-RB, CG3277, CG32772, CG32782-RC, CG32813, CG32813-RC, CG32813-RD, CG32813-RE, CG32832, CG3294, CG32955, CG33017, CG33017-RB,
CG33062, CG33067, CG3308, CG33082-RA, CG3309, CG33111, CG33144, CG33155, CG33170, CG33170-RA, CG33199, CG33203, CG33217, CG33228, CG33228-RA, CG33493, CG33493-RA, CG33514, CG33558-RA, CG33635, CG33635-RA, CG3364, CG33679, CG33679-RA, CG33691-RB,
CG33932, CG33941, CG33977-RA, CG33995, CG34001, CG34001-RA, CG34015, CG3407, CG3408, CG34132, CG34159, CG34174, CG3420, CG34200, CG34228, CG34250, CG34288, CG34308, CG34313, CG34348, CG34355, CG34376, CG34415-RC, CG3500, CG3505,
CG3529, CG3548, CG3587, CG3594, CG3609, CG3626, CG3651, CG3662, CG3663, CG3702, CG3719, CG3744, CG3764, CG3777, CG3808, CG3815, CG3847, CG3894, CG3909, CG3918, CG40045, CG40045-RA, CG4036, CG4041, CG40451-RA,
CG4069, CG4098, CG4101, CG41099, CG41128, CG4119, CG41378, CG41378-RA, CG42238, CG42238-RA, CG42239, CG42239-RA, CG42258, CG42260, CG42260-RA, CG42307, CG42336, CG42340, CG42354, CG42374-RA, CG42379, CG4238, CG42380, CG42381, CG42455,
CG42496, CG42497, CG42512, CG42526, CG42535, CG42535-RA, CG42542, CG42568, CG42588, CG42613, CG42671, CG42724, CG42740-RA, CG42775-RA, CG42788, CG4282, CG4293, CG4294, CG43062-RA, CG43066, CG4318, CG43190, CG43191, CG4332, CG4338,
CG4360, CG43736, CG43739, CG44088, CG44194, CG44242, CG44249, CG44286, CG4452, CG44774, CG45089, CG45099, CG4537, CG4558, CG4598, CG4612, CG4615, CG4619, CG4627, CG46311, CG4645, CG4806, CG4820, CG4826, CG4853,
CG4856, CG4887, CG4896, CG4949, CG5004, CG5013, CG5056, CG5087, CG5114, CG5131, CG5134, CG5149, CG5191, CG5196, CG5273, CG5275, CG5290, CG5292, CG5359, CG5439, CG5478, CG5510, CG5569, CG5674, CG5676,
CG5708, CG5726, CG5757, CG5822, CG5823, CG5880, CG5885, CG5913, CG5916, CG6005, CG6013, CG6015, CG6028, CG6040, CG6083, CG6094, CG6144, CG6294, CG6299, CG6324, CG6409, CG6418, CG6420, CG6428, CG6470,
CG6479, CG6583, CG6607, CG6664, CG6665, CG6674, CG6685, CG6695, CG6707, CG6788, CG6805, CG6833, CG6922, CG6923, CG6928, CG6937, CG6961, CG6983, CG6994, CG7006, CG7029, CG7044, CG7101, CG7115, CG7130,
CG7156, CG7168, CG7220, CG7227, CG7246, CG7289, CG7322, CG7326, CG7341, CG7518, CG7523, CG7546, CG7564, CG7632, CG7646, CG7656, CG7728, CG7744, CG7745, CG7785, CG7791, CG7800, CG7879, CG7881, CG7943,
CG7997, CG8031, CG8064, CG8089, CG8132, CG8173, CG8176, CG8229, CG8243, CG8281, CG8298, CG8379, CG8388, CG8389, CG8435, CG8446, CG8446-RE, CG8531, CG8613, CG8677, CG8765, CG8788, CG8810, CG8814, CG8837,
CG8839, CG8908, CG8924, CG8929, CG8950, CG9003, CG9030, CG9123, CG9171, CG9175, CG9216, CG9300, CG9302, CG9304, CG9344, CG9346, CG9356, CG9391, CG9469, CG9577, CG9590, CG9636, CG9646, CG9663, CG9674,
CG9727, CG9795, CG9875, CG9902, CG9921, CG9966, Charon, chb, Chc, Chchd2, Chchd3, Chd3, CheB42c, CheB42c-RA, CheB93a, chic, chico, CHOp24, Chpf, Chrac-16, Chro, Cht11, CIAPIN1, cib, cic,
cindr, Cip4, Cip4-RB, Cisd2, Ciz1, ck, CkIalpha, CkIIalpha, CkIIbeta, ckn, Cks30A, ClC-c, Clic, CLIP-190, cmet, cn, Cnb, cnir, cnir-RA, cnn, cno, Coa7, Cog3, colt, Cont,
conv, Coq5, Coq6, Coq7, corolla, Cortactin, COX4, COX5A, COX5B, COX6B, COX7A, Cp110, Cp110-RC, Cp190, cpa, Cpes, Cpr, Cpr60D, Cpsf160, crc, CrebB, Creld, crim, Crk, crm,
crok, crp, crq, Crtc, CSN3, CSN6, CSN8, Csp, csw, cta, CtBP, CtIP, ctp, Ctr1A, Ctr1A-RA, CtsB, Cubn2, cuff, Cul1, Cul2, Cul4, Cul5, Cul6, cutlet, CycA,
CycB, CycB3, CycE, CycT, Cyfip, Cyp1, Cyp6a22, Cyp6v1, cype, Cypl, cyr, cyst, Cyt-b5, DAAM, Daao1, dah, Dap160, Dark, Datp, Daxx, dbeta3GnT, Dbp80, DCAF12, DCTN1-p150, DCTN5-p25,
DCTN6-p27, Dd, Deaf1, DEF8, Dek, Dek-RC, Der-1, Df31, Dg, Dgkepsilon, dgo, dgrn, dgt1, Dh44, Dhc36C, Dhc64C, Dhdds, Dhpr, dia, Diap1, Diap2, dikar, Dim1, DIP1, DIP1-RB,
DIP2, dj-1beta, dlp, dmpd, dmrt93B, dmt, Dmtn, DnaJ-1, DnaJ-60, dnt, Doa, dod, Dok, dome, dor, Dora, Dp, Dp1, Dph4, Dpit47, Dpm2, Dpm3, Drat, drk, Droj2,
Dronc, drongo, drongo-RC, drongo-RE, Drp1, drpr, dtn, dwg, dx, Dyrk3, E(bx), E(Pc), e(r), e(y)3, E(z), E2f2, E3, Eaf, Eaf6, eag, eas, Eb1, Eb1-RA, Eb1-RF, ebi,
ec, EDTP, eEF1alpha1, eEF1delta, eEF1gamma, eEF2, eEF5, egg, egl, Egm, Ehbp1, eIF1, eIF2alpha, eIF2Bepsilon, eIF2gamma, eIF3f1, eIF3h, eIF3k, eIF3l, eIF4A, eIF4B, eIF4E1, eIF4G1, eIF4G2, eIF4H1,
elgi, EloB, Elp2, Elp5, Elys, emb, EMC2B, EMC6, EMC7, EMC8-9, ena, enc, EndoGI, endos, ens, ens-RA, Ent1, Epg5, Eph, Eph-RC, Ephrin, Ercc1, eRF3, ERp60, Es2,
Etl1, Ets97D, Evi5, ewg, Exo84, exo84-RA, exu, ey, Fadd, Fancm, Fatp1, fax, FBXO11, fdl, Fdx1, Fdx2, Fen1, feo, Fib, Fibp, fipi, Fis1, Fit1, Fkbp39, Fkbp59,
fl(2)d, Flacc, Flad1, flfl, fln, flw, Fnta, foi, form3, form3-RA, Fpgs1, Fpps, Frl, frtz, fs(1)h, fs(1)K10, fs(1)N, fs(1)Yb, fs(2)ltoPP43, fs(2)ltoPP43-RA, fs(2)ltoPP43-RB, Fsn, FucT6, FucTB, fuz,
fwd, fws, fz3, fzr, G9a, GABPI, galla-1, galla-2, Galphai, gammaTub37C, GATAd, Gbeta76C, GC1, GCC185, gcl, Gclm, Gcn2, GCS2alpha, GCS2beta, Gef26-RC, geminin, Gen, Gga, Ggt-1, gh06087,
gig, Girdin, Git, gkt, GlcAT-I, GlcAT-S, GlcT, glec, GlnRS, glo, GluProRS, Glyat, Glyctk, Glys, Gnptab, gny, Got2, Got2-RA, Gp210, Gp93, Gpat4, Gpdh1, Gpi1-RA, gpp, Gprk1,
Gprk2, Gr63a, Graf, grau, Grip, Grip75, Grip91, grp, Grp170, gs, Gs1l, GstE14, GstO1, GstT1, gudu, Gug, gukh, gus, gw, Gyc76C, gzl, H, Hacd2, Hacl, hang,
Hat1, hay, HBS1, Hcf, HDAC1, Hecw, heix, Hel89B, HemK1, heph, her, HERC2, Hers, hfp, Hgsnat, HINT1, HIP, HIP-R, Hipk, His2Av, His3.3A, His4:CG31611, HisRS, hiw, HLH4C,
Hmbs, Hmr, Hmt-1, Hmt4-20, Hnf4, HnRNP-K, hoip, homer, homer-RB, hop, how, HP1b, HP5, HP5-RB, hpo, hppy, HPS4, Hr39, Hr96, Hrb87F, hrm, Hrs, Hs2st, Hs6st, Hsc70-3,
Hsc70-5, Hsp110, Hsp60A, Hsp68, HSPC300, htk, HtrA2, hts, HUWE1, hyd, hyx, I-2, Ibf1, Ibf2, Ide, Idh3b, if, Ifrd1, IFT52, IFT57, IKKbeta, Ilk, imd, inc, Indy,
Ing3, Ino80, INPP5E, IntS11, IntS4, Invadolysin, IPIP, iPLA2-VIA, Ipp, Irc, IscU, Iswi, Itgbn, jagn, jar, Jarid2, Jasper, jb, JIL-1, jog-RB, Jra, jumu, Jupiter, Kap3, Kat60,
katanin-60-RA, Kdm3, Kdm5, kdn, Keap1, Khc, Khc-73, kibra, Kif3C, kis, kis-RA, kis-RC, kkv, kkv-RC, klar, Klc, KLHL18, Klp67A, Klp68D, Klp98A, koko-RF, Kpc1, Kr-h2, krimp, kuk,
kuk-RB, kune, kuz, Kyat, kz, l(1)G0004, l(1)G0020, l(1)G0320, l(2)05714, l(2)05714-RB, l(2)34Fd, l(2)gd1, l(2)not2, l(3)73Ah, l(3)80Fg, l(3)80Fj, l(3)psg2, La, Lac, lace, LanB1, Lap1, LBR, Lcp9, lectin-22C,
lectin-24Db, LeuRS, LeuRS-m, levy, lgs, Lhr, lilli, LIMK1, lin-52, Lint-1, Lint-O, Liprin-alpha, Lipt1, Lis-1, Lk6, lncRNA:CR32368, Lnk, lost, Lrch, LRP1, Lrr47, Lrrk, Lsm12a, lt, Ltn1,
lute, lva, lwr, LysRS, Mad, mad2, Madm, Maf1, mago, mahj, Map205, Map60, Marf, Marf1, mars, Mat1, mats, Mau2, Max, Mbs, Mbs-RA, mbt, MCPH1, MCTS1, MCU,
Mdh2, me31B, MED10, MED14, MED19, MED21, MED25, MED26, MED4, MED6, MED7, MED8, MED9, mEFTs, Megf8, mei-217, mei-218, mei-38, mei-9, mei-S332, Meics, Meltrin, Membrin, Men-b, MESR4,
MESR4-RB, MESR6, Mfap1, Mfe2, mfrn, MFS10, MFS18, Mgat2, mh, mib1, Mic26-27, Mical, MICAL-like, milt, mim, mindy3, Mio-RE, mip120, mip40, Mipp2, Mitf, Mitofilin, mkg-p, Mkk4, Mlc-c,
mldr, mle, Mms19, mms4, mnb, MnM, Mnn1, Mnt, Mo25, Mob3, Mob4, Moe, moi, Mondo, mor, Mov10, Mpc1, Mpcp2, Mpp6, Mppe, Mps1, Mrgn1, mrj, mRpL11, mRpL13,
mRpL14, mRpL15, mRpL16, mRpL22, mRpL27, mRpL27-RA, mRpL3, mRpL30, mRpL33, mRpL34, mRpL35, mRpL47, mRpL48, mRpL49, mRpL53, mRpL55, mRpS16, mRpS17, mRpS18C, mRpS21, mRpS23, mRpS30, mRpS5, mRpS6, Mrtf,
Mrtf-RC, mrva, MSBP, msk, msl-1, msl-2, msl-3, msn, msps, MTA1-like, Mtap, MTF-1, mthl1, mthl14, mthl15, mthl2, Mtpalpha, MTPAP, mts, mu2, mud, Mul1, mus101, mus101-RA, mus301,
mus304, mus312, mute, Mvb12, Mvd, Myb, Myd88, myo, Myo31DF, mys, N, Naa80, Nab2, NaCP60E, NANS, NaPi-III, NAT1, Naxe, NC2alpha, NC2alpha-RA, Nca, ncd, Ncoa6, Nct, ND-13B,
ND-19, ND-24, ND-39, ND-49, ND-AGGG, ND-B12, ND-B14.5A, ND-B14.5B, ND-B15, ND-B16.6, ND-B17.2, ND-B18, ND-B8, ND-MLRQ, ND-MNLL, ND-PDSW, Ndc80, Ndf, NdufV3, neb, Neb-cGP, Nedd8, Nelf-A, Nelf-E, Nep1,
nero, nes, neur, Nf-YB, Nf-YC, Nf1, NFAT, NHP2, Nin, NiPp1, Nipped-A, Nipped-B, Nipsnap, NitFhit, Nle, Nnf1a, nocte, nod, Non2, nonA-l, nonC, Nop17l, Nop56, Nop60B, nopo,
norpA, Not1, Not1-RE, Not3, Npc2a, Npl4, Nprl3, Nrg, nrm, Nrx-IV, NSD, Nsf2, nsl1, nst, Nt5c, Ntan1, Ntf-2, Ntf-2r, NTPase, Nubpl, NUCB1, nudC, nudE, nuf, nuf-RB,
Nuf2, numb, Nup205, Nup35, Nup358, Nup37, Nup43, Nup44A, Nup58, Nup62, Nup75, Nup93-1, Nxf3, Nxt1, oaf, Obp47b, Ocrl, Oda, Odj, Oga, Ogdh, Ogg1, omd, onecut, Orai,
Orc4, Orc5, Orp8, osa, Osbp, osi, osp, OstDelta, ova, ovo, ox, OXA1L, p115, p120ctn, p120ctn-RA, p24-1, p47, p53, P58IPK, P5CDh1, P5cr-2, pAbp, Paf-AHalpha, Paip1, Paip2,
Pak, pan, PAN2, PAN3, papi, Papss, Papss-RD, Papst2, par-6, Parg, park, parvin, pasi2, Pask, Pat1, Pax, Pax-RF, pbl, Pc, Pcf11, Pcf11-RA, PCID2, Pcif1, PCNA, pcs,
pcx, PDCD-5, Pde11, Pde9, Pdhb, Pdp, pds5, PDZ-GEF, pelo, Pep, Pex1, Pex19, Pez, Pez-RA, Pfrx, Pfrx-RA, pgant10, Pgant6, Pgant7, Pglym78, Phb2, Phf7, PhKgamma, PhKgamma-RA, pho,
Phs, Pi3K21B, Pi3K68D, Pi3K92E, Pi4KIIIalpha, pico, pie, Pif1, Pif1A, Pif1B, PIG-C, PIG-H, PIG-M, PIG-O, PIG-Q, PIG-T, PIG-Wa, pigeon, pigs, PIP4K, pira, pit, Pits, pix, Pka-C1,
pkaap, Plc21C, Plekhm1, PlexB, Pli, pll, Plod, Plp, plu, plx, PMCA, PMP34, Pms2, Pngl, PNPase, pnut, pod1, Pof, PolA1, PolI, polo, Polr1D, Polr1H, Polr2D, Polr2F,
Polr2H, Polr2J, Polr3D, Polr3E, Polr3H, Pop1, Pop2, porin, Pp1-87B, Pp1alpha-96A, Pp2B-14D, PP2C, Pp2C1, Pp4-19C, Ppcdc, Ppcs, ppk29, PPP4R2r, Ppt1, Ppt2, PpV, pr, prage, PRAS40, pre-mod(mdg4)-AA,
pre-mod(mdg4)-AB, pre-mod(mdg4)-AD, pre-mod(mdg4)-AE, pre-mod(mdg4)-B, pre-mod(mdg4)-C, pre-mod(mdg4)-E, pre-mod(mdg4)-G, pre-mod(mdg4)-H, pre-mod(mdg4)-I, pre-mod(mdg4)-J, pre-mod(mdg4)-K, pre-mod(mdg4)-L, pre-mod(mdg4)-N, pre-mod(mdg4)-O, pre-mod(mdg4)-P, pre-mod(mdg4)-T, pre-mod(mdg4)-U, pre-mod(mdg4)-V, pre-mod(mdg4)-W, pre-mod(mdg4)-X, pre-mod(mdg4)-Y, pre-mod(mdg4)-Z, Prestin, Prestin-RA, PRL-1,
prod, prominin-like, Prosalpha5, Prosalpha7, Prosap, Prosbeta1, Prosbeta5, Prosbeta6, Prosbeta7, Prp18, Prp3, Prp5, Prx2, Prx3, Prx6005-RA, Prx6a, Psa, Psa-RA, Psa-RC, Psf2, Psf3, psq, Pten, pths, Ptip,
PTP-ER, Ptp4E, Ptp4E-RC, Ptp52F, Ptpa, Ptpa-RA, puc, puml, Pur-alpha, Pus1, put, put-RA, Pvr, Pvr-RA, Pvr-RF, px, px-RC, pygo, Pym, pzg, QIL1, qin, r-l, Rab14, Rab18,
Rab2, Rab21, Rab21-RC, Rab23, Rab26, Rab27, Rab30, Rab39, Rab4, Rab4-RB, Rab40, Rab5, Rab7, Rab8, Rab8-RA, Rabex-5, RabGGTa, RabGGTb, Rac1, Rack1, Rad23, Rae1, Raf, RagA-B, Rala,
Ran, Ranbp16, Ranbp21, RanGAP, Rap1, ras, Ras64B, Ras85D, raskol, RASSF8, raw, rb, Rbcn-3A, Rbfox1, Rbm13, Rbp1-like, Rbp2-RB, Rca1, Rcc1, Rcd-1, rdgA, rdgBbeta, rdx, RecQ5, RecQ5-RB,
ReepB, Regnase-1, regucalcin, regucalcin-RD, Remo, Reps, REPTOR-BP, retinin, RFeSP, rg, Rhau, Rheb, rho-7, Rho1, RhoBTB, RhoGAP19D, RhoGAP5A, RhoGAP71E, RhoGAP93B, RhoGEF3, RhoU, Rilpl, Rim2, RIOK1, RIOK2,
Rip11, Ripalpha, rl, Rlb1, RluA-2, Rme-8, Rme-8-RA, RNASEK, RNaseX25, Rnf11, robo-RB, robo1, Roc1a, Roc2, rod, Rok, Rop, RpL10, RpL11, RpL13A, RpL14, RpL15, RpL17, RpL18A, RpL22,
RpL23, RpL23A, RpL27, RpL27A, RpL28, RpL29, RpL3, RpL30, RpL31, RpL32, RpL34b, RpL35, RpL35-RA, RpL36A, RpL37-1, RpL38, RpL40, RpL41, RpL5, RpL6, RpL7, RpL7A, RpL8, RpLP0, RpLP0-like,
RpLP1, Rpn1, Rpn10, Rpn5, Rpn6, Rpp20, Rpp21, RpS10b, RpS11, RpS12, RpS13, RpS14a, RpS14b, RpS15Aa, RpS16, RpS17, RpS18, RpS19a, RpS2, RpS20, RpS21, RpS23, RpS25, RpS26, RpS27,
RpS28a, RpS28b, RpS29, RpS30, RpS3A, RpS4, RpS5a, RpS7, RpS8, RpS9, Rpt1, Rpt4, Rpt4-RA, Rpt6, Rrp42, Rsf1, Rtc1, RtcB, Rtf1, RtGEF, Rtnl1, Rtnl1-RD, Rubicon, rudhira, rumi,
rump, rut, rux, RYBP, S, S2P, S6KL, Sans, Sap-r, Sap130, Sar1, sau, sav, sax, sax-RA, sax-RB, Saysd1, sba, Sbat, Sc2, Sc2-RA, scaf6, SCaMC, scat, SCCRO3,
sced, schlank, Scm, ScpX, scra, scramb1, scrib, Scsalpha1, SdhBL, SdhC, sds22, Sec20, Sec23, Sec24CD, Sec5, Sec61alpha, Sec61beta, Sec71, Secp43, sei, Seipin, SelG, SelR, Sema1b, Sema2a,
senju, Septin1, Serinc, sesB, Set, Set2, Setx, sev, Sf3a1, Sf3a2, Sf3b1, Sf3b2, Sfmbt, Sfp24F, Sfp26Ad, Sgf29, sgg, sgll, Sgt, Sgt1, SH3PX1, shams, Shark, Shc, shg,
shi, shtd, shv, sicily, sick, Sik3, Sil1, simj, Sin-RC, Sin3A, sip1, Sirt2, Sirt4, Sirup, siz, SKIP, SkpA, sktl, sky, slgA, Slh, slim, Slip1, SLIRP2, Slmap,
slmo, slpr, SMC1, SMC2, SmD3, SmE, SmF, smg, Smg5, smid, smo, Sms, SMSr, Smyd5, snama, SNF4Agamma, Snoo, Snoo-RD, Snp, Snrk, snRNP-U1-70K, snRNP-U1-C, SNRPG, Snx1, Snx17,
Snx27, Snx3, Socs16D, Socs16D-RA, Socs36E, sofe, solo, sordd1, Sos, sov, sowah, Sox102F, sp3, spag, Spase25, spdi, Spec2, spel1, spen, Spf30, Spf45, spg, Spg7, spin, Spindly,
spirit, Spn, Spn-RA, Spn55B, Spn88Eb, spoon, SppL, Spred, Sps1, Spt, Spt3, Spt6, Spt7, Spx, sqh, squ, sra, Src64B, SREBP, srl, Srp14, Srp14-RB, Srp54, Srp54k, Srp68,
Srrm1, Sry-delta, Ssadh, Ssl1, ssp, ssp2, SsRbeta, Ssrp, sta, Stat92E, stau, stc, stck, step, sti, Stim, Sting, stl, stmA, Stt3B, STUB1, stwl, stx, Su(dx), su(f),
Su(H), Su(P), Su(Tpl), Su(var)2-HP2, Su(var)3-3, Su(var)3-9, su(w[a]), Sumo, sunn, Sur-8, swa, sxc, Sxl, syndapin, Synj, Syt14, Syx13, Syx16, Syx17, Syx18, Syx1A, Tab2, tacc, tacc-RA, tacc-RE,
Taf1, TAF1B, Taf3, Taf4, Taf6, Taf8, Tailor, Tak1, Tango11, Tango2, Tango4, Tango5, Tango9, tank, Tao, Tapdelta, Targ3, Tbc1d22, TBC1D5, Tbcc, Tbcd, Tbp, Tctp, Tdg, tef,
Ten-a, TER94, tex, TFAM, Tfb1, Tfb4, TfIIA-L, TfIIA-S, TfIIEalpha, TfIIS, Tg, Tgi, tgo, Tgs1, THADA, Thd1-RA, tho2, thoc6, thr, Tif-IA, Tim10, Tim17b, Tim23, Tim8, Tim9a,
timeout, tinc, Tip60, Tis11, tko, tkv, tkv-RA, tkv-RC, Tlk, tlk-RC, Tm1, TM9SF3, Tmem214, Tmep, Tmf, TMS1-RA, Tmtc3, tna, tna-RB, Tnks, toc, toc-RF, tok, Tom7, Tomosyn,
Top1, Top2, Top3beta, Torsin, tos, TP53INP, Tpr2, Tpst, Tpt, tral, TRAM, Trap1, trbd, trc, Trc8, Trf2, Trf4-1, Trp1, Trp1-RB, Trpgamma, TrpRS, TrpRS-m, trr, trx, Trxr1,
Try29F, Tsp26A, Tsp39D, Tsp3A, Tsp42Ed, Tsp42Ee, Tsp86D, Tsp96F, tsr, tsu, Ttc19, Ttc7, Ttd14, tth, TTLL12, TTLL4B, TTLL5, ttm50, tub, tweek, tws, Txl, tyf, U2A, U2af50,
U4-U6-60K, Uba1, Uba2, Uba5, Ubc10, Ubc4, Ubc6, UbcE2H, Ube4B, Ubi-p5E, Ubi-p63E, Ublcp1, Ubqn, Ubr1, Uch, Uch-L5, udd, Uev1A, Ufd1, Ufl1, Ufm1, Ugt35D1, Ulp1, unc, Unc-115a,
unc-119, unc-13, unc-13-RB, unc-13-RC, unc-5, Unc-76, unk, Upf1, upSET, UQCR-14, UQCR-6.4, UQCR-C2, UQCR-Q, Uros1, Usf, Usf-RB, Usp1, Usp10, Usp12-46, Usp15-31, Usp16-45, Usp2, Usp20-33, Usp32, Usp39,
Usp47, Usp5, Usp7, Utx, uzip, Vamp7, Vang, vap, Vap33, vas, velo, vers, Vha100-2, Vha13, Vha16-1, Vha55, Vha68-2, VhaAC39-1, VhaAC45, VhaM9.7-c, viaf, vib, vig, vig2, vih,
vimar, vlc, Vml, vnc, Vps11, Vps16A, Vps2, Vps29, Vps53, Vrp1, Vrp1-RE, vsg, vtd, vtd-RA, Vti1a, Vti1b, wac, wal, wap, wapl, WASp, waw, Wbp2, wcy, wdb,
Wdfy2, Wdr24, Wdr62, WDR79, Wdr92, Wee1, wmd, woc, woc-RB, WRNexo, wts, wuho, X11L, Xbp1, xit, xmas, XRCC1, Xrcc2, yata, yem, Yeti, yki, YL-1, YME1L, Ype,
yps, yrt, Ythdf, z, ZAP3, Zdhhc8, zetaCOP, zetaCOP-RA, Zif, zip, Zip102B, Zip48C, Ziz, Zn72D, ZnT77C, ZnT86D, Zwilch, Zyx
